# dilated cardiomyopathy 2C

Organism: Homo sapiens
Source: Alliance of Genome Resources disease annotations
Evidence codes: IAGP association of genotype and phenotype

A dilated cardiomyopathy that is characterized by dilated cardiomyopathy of variable severity, with age of onset ranging from 2 to 20 years and that has material basis in homozygous or compound heterozygous mutation in the PPCS gene on chromosome 1p34.

Associated genes (1):
- PPCS (phosphopantothenoylcysteine synthetase): implicated, IAGP

Identifier: DOID:0081159
Synonyms: CMD2C; PPCS-RELATED CONDITION
Parent terms: is a autosomal recessive disease; is a dilated cardiomyopathy
